# IFIT2

Organism: Homo sapiens
Source: Harmonizome dataset Pathway Commons Protein-Protein Interactions
Set type: interacting protein
Association: protein-protein associations from low-throughput or high-throughput protein-protein interaction data
Measurement: association by data aggregation

interferon-induced protein with tetratricopeptide repeats 2.  (NCBI Entrez Gene Database, 3433)

Genes (60):
- YBX1 (Y-box binding protein 1)
- HNRNPA2B1 (heterogeneous nuclear ribonucleoprotein A2/B1)
- MCCC2 (methylcrotonyl-CoA carboxylase subunit 2)
- SRSF3 (serine and arginine rich splicing factor 3)
- RPL31 (ribosomal protein L31)
- GRPEL1 (GrpE like 1, mitochondrial)
- NUCLEOLIN (nucleolin multifunctional protein)
- SNRPC (small nuclear ribonucleoprotein polypeptide C)
- SNRPD1 (small nuclear ribonucleoprotein D1 polypeptide)
- DNAJA2 (DnaJ heat shock protein family (Hsp40) member A2)
- ISG15 (ISG15 ubiquitin like modifier)
- PCCA (propionyl-CoA carboxylase subunit alpha)
- HNRNPDL (heterogeneous nuclear ribonucleoprotein D like)
- HNRNPU (heterogeneous nuclear ribonucleoprotein U)
- IFIT1B (interferon induced protein with tetratricopeptide repeats 1B)
- SNRPA1 (small nuclear ribonucleoprotein polypeptide A')
- RPLP1 (ribosomal protein lateral stalk subunit P1)
- SNRNP70 (small nuclear ribonucleoprotein U1 subunit 70)
- TXN (thioredoxin)
- S100A7 (S100 calcium binding protein A7)
- TOE1 (target of EGR1, exonuclease)
- MCCC1 (methylcrotonyl-CoA carboxylase subunit 1)
- RCN2 (reticulocalbin 2)
- SF3B3 (splicing factor 3b subunit 3)
- HNRNPA3 (heterogeneous nuclear ribonucleoprotein A3)
- SNRPD3 (small nuclear ribonucleoprotein D3 polypeptide)
- IFIT3 (interferon induced protein with tetratricopeptide repeats 3)
- SSB (small RNA binding exonuclease protection factor La)
- SNRPB2 (small nuclear ribonucleoprotein polypeptide B2)
- DCD (dermcidin)
- DSP (desmoplakin)
- PC (pyruvate carboxylase)
- SNRPE (small nuclear ribonucleoprotein polypeptide E)
- HNRNPAB (heterogeneous nuclear ribonucleoprotein A/B)
- STING1 (stimulator of interferon response cGAMP interactor 1)
- ILF2 (interleukin enhancer binding factor 2)
- DHX40 (DEAH-box helicase 40)
- ILF3 (interleukin enhancer binding factor 3)
- SNRPF (small nuclear ribonucleoprotein polypeptide F)
- RBMX (RNA binding motif protein X-linked)
- YBX3 (Y-box binding protein 3)
- HNRNPD (heterogeneous nuclear ribonucleoprotein D)
- HNRNPA1 (heterogeneous nuclear ribonucleoprotein A1)
- PCCB (propionyl-CoA carboxylase subunit beta)
- ACACA (acetyl-CoA carboxylase alpha)
- SNRPD2 (small nuclear ribonucleoprotein D2 polypeptide)
- MOV10 (Mov10 RNA helicase)
- HNRNPL (heterogeneous nuclear ribonucleoprotein L)
- MATR3 (matrin 3)
- TUBB (tubulin beta class I)
- DBT (dihydrolipoamide branched chain transacylase E2)
- SNRPA (small nuclear ribonucleoprotein polypeptide A)
- PABPC4 (poly(A) binding protein cytoplasmic 4)
- SRSF7 (serine and arginine rich splicing factor 7)
- CDC37 (cell division cycle 37, HSP90 cochaperone)
- IFIT1 (interferon induced protein with tetratricopeptide repeats 1)
- SNRPB (small nuclear ribonucleoprotein polypeptides B and B1)
- HNRNPC (heterogeneous nuclear ribonucleoprotein C)
- DHX29 (DExH-box helicase 29)
- PABPC1 (poly(A) binding protein cytoplasmic 1)

Link: http://www.ncbi.nlm.nih.gov/gene/3433
